# lateral line nerve

Organism: Danio rerio
Source: FishEnrichr library Phenotype GeneRIF Predicted zscore
Set type: genes predicted for the term from their co-expression with genes already linked to it

Genes (70):
anos1a, apela, asb11, bhlhe22, brd2a, camk1gb, ccnd1, cdc14aa, cdc25b, cdc6, cep290, cxcr4a, ddx39ab, dkc1, dvl2, elavl1a, elovl4b, etv4, etv5b, ezh2, fbl, fezf2, gatd3l, gdf3, gjd2b,
gnb5b, grifin, guca1ab.1, hdac1, her7, hes6, hs3st3l, id1, inaa, inab, leo1, nanog, ndrg1b, nipblb, nme2a, opn1lw1, opn1lw2, opn1sw2, opn4.1, pax6a, pnn, pnrc2, pou5f3, rac1a, rax,
rbp3, rho, rhol, sema6d, six3b, six6b, six7, snu13b, snw1, sox11a, sox3, ssrp1a, stm, tbx16, tnr, vox, vrtn, vsx1, yy1a, zic2b
